Charcot-Marie-Tooth disease type 4B1
Mus musculus, Rat Genome Database disease ontology annotations

A Charcot-Marie-Tooth disease type 4 that has material basis in mutation in the gene encoding the myotubularin-related protein-2 (MTMR2).

Identifier: DOID:0110191
Synonyms: autosomal recessive Charcot-Marie-Tooth disease with focally folded myelin sheaths type 4B1; Charcot-Marie-Tooth disease, demyelinating, type 4B1; Charcot-Marie-Tooth disease, type 4B; Charcot-Marie-Tooth neuropathy, type 4B1; CMT4B; CMT4B1
Parent terms: is a Charcot-Marie-Tooth disease type 4; is a autosomal recessive disease
Evidence codes: IAGP association of genotype and phenotype; ISO sequence orthology

Genes annotated directly (1):
- Mtmr2 (myotubularin related protein 2): IAGP from MouseDO; ISO from CTD; ISO from OMIM; 1 more
